Kinase: NTRK3 (neurotrophic receptor tyrosine kinase 3)
Species: Homo sapiens
Database: KEA3, mentha library
Content: binding partners from mentha

Interacting proteins (40):
ACAD10, APP, ATP7B, C1GALT1, CXCR4, DENND4A, EFR3A, EHD4, EPHA2, FAM171A2, FRS2, GNB2, GNB4, HEATR6, HRAS, HSP90AA1, HSP90AB1, INTS7, IRAK3, LGALS1, MTOR, MYADM, NTF3, NTRK1, PAG1,
PKM, PLCG1, PRORP, PTCD2, PTPN1, PTPRS, RPTOR, SH3BP4, SHC1, SLC39A11, SQSTM1, TBC1D24, TMEM11, TMEM192, TNK2
